nephrogenic diabetes insipidus type 2
Rattus norvegicus, Alliance of Genome Resources disease annotations

A nephrogenic diabetes insipidus that is characterized by the inability of the renal collecting ducts to absorb water in response to antidiuretic hormone and that has material basis in heterozygous, homozygous, or compound heterozygous mutation in the gene encoding the aquaporin-2 water channel (AQP2), which maps to chromosome 12q13.

Identifier: DOID:0081061
Synonyms: AQP2-RELATED DISORDER; autosomal nephrogenic diabetes insipidus; autosomal nephrogenic diabetes insipidus-2; NDI2; Nephrogenic Diabetes Insipidus 2; Nephrogenic Diabetes Insipidus, Type II
Parent terms: is a autosomal dominant disease; is a autosomal recessive disease; is a nephrogenic diabetes insipidus
Evidence codes: IEA electronic annotation

Associated genes (1):
- Aqp2 (aquaporin 2): implicated via orthology, IEA based on AQP2 (Hsa), Aqp2 (Mmu)
